Organism: Homo sapiens
Source: Harmonizome dataset GO Biological Process Annotations 2023
Set type: biological process
Association: gene-biological process associations from curated gene annotations
Measurement: association by literature curation

Genes (125):
ABRAXAS1 ACTL6A ACTR5 ACTR8 ACVRL1 ALYREF ANKRD17 ATXN7 ATXN7L3 BABAM1 BABAM2 BARD1 BAZ1A BAZ2A BRCA1 CCDC88A CCNA2 CDK9 CHRAC1 DEPDC1B DSCC1 EHMT2 EID3 ENY2 ESCO1
ESCO2 FBXO5 GMNN GRHL2 HDAC8 HELB HNRNPD IL7R ING4 ING5 INO80 INO80B INO80C INO80D INO80E JADE1 JADE2 JADE3 KAT2A KAT2B KAT7 KPNA1 KPNA2 MCRS1 MEAF6
MPHOSPH8 MPV17 MYC NFRKB NSMCE1 NSMCE2 NSMCE3 NSMCE4A NUCKS1 OBI1 ORC3 ORC5 PARG PDGFA PIF1 POLE3 POLH PPP2CA PPP2R1A RADX RBBP6 RUVBL1 RUVBL2 SF3B3 SF3B5
SGF29 SIRT7 SLF1 SLF2 SMARCA5 SMARCAD1 SMC3 SMC5 SMC6 SMG1 SMG5 SMG6 STOX1 SUB1 SUPT20H SUPT3H SUPT7L TADA2B TADA3 TAF10 TAF12 TAF2 TAF4 TAF5 TAF5L
TAF6 TAF6L TAF7 TAF9 TERF2 TERF2IP TFPT THOC1 TMEM98 TOM1L1 TRRAP UBE2N UBE2V1 UBE2V2 UCHL5 UIMC1 UPF1 USP1 USP22 USP37 XRCC5 YLPM1 YY1 ZBTB38 ZNF365

Set: regulation of DNA metabolic process
Any process that modulates the frequency, rate or extent of the chemical reactions and pathways involving DNA. (Gene Ontology, GO_0051052)
Link: http://amigo.geneontology.org/amigo/term/GO_0051052
